regulation of BMP signaling pathway (GO:0030510)
Danio rerio, FishEnrichr library GO Biological Process GeneRIF

Set type: genes linked to the term through PubMed papers that mention both

Genes (9):
- 192346
- bmp2b (bone morphogenetic protein 2b)
- coasy (Coenzyme A synthase)
- dcaf7 (ddb1 and cul4 associated factor 7)
- eng (endoglin)
- gpc4 (glypican 4)
- jdp2b (Jun dimerization protein 2b)
- prdx1 (peroxiredoxin 1)
- vrtn (vertebrae development associated)
